RASA3
Homo sapiens, miEAA, NPInter mature

microRNAs (8):
hsa-miR-1305 hsa-miR-139-3p hsa-miR-144-3p hsa-miR-16-1-3p hsa-miR-223-3p hsa-miR-523-3p hsa-miR-548b-3p hsa-miR-582-3p
